# positive regulation of adiponectin secretion (GO:0070165)

Organism: Mus musculus
Source: miEAA, GO Annotations indirect mature

microRNAs (3):
- mmu-miR-27b-3p
- mmu-miR-146a-5p
- mmu-miR-27a-3p
